# Endometrial Neoplasms

Organism: Homo sapiens
Source: miEAA, miRWalk Diseases mature

microRNAs (14):
- hsa-miR-183-5p
- hsa-miR-9-5p
- hsa-miR-31-5p
- hsa-miR-129-5p
- hsa-miR-182-5p
- hsa-miR-200c-3p
- hsa-miR-96-5p
- hsa-miR-27a-3p
- hsa-miR-153-3p
- hsa-miR-129-2-3p
- hsa-miR-31-3p
- hsa-miR-130b-3p
- hsa-miR-204-5p
- hsa-miR-186-5p
